NFXL1 (nuclear transcription factor, X-box binding like 1)
Homo sapiens, TFLink, small- and large-scale evidence

Targets (403):
DCHS2 ACTN4 PRSS22 IRX5 TCF7L2 GFY GNAQ PHLDB1 WWC1 MATN4 RCSD1 FOSL2 HGSNAT FAM13A SULF2 DLL1 RAP1A TFAP2A NOX5 CMBL LMO4 SERPINH1 ZCCHC24 UNC13A H2AC4
FBXO41 TMCC3 IRF2BP1 TRGV4 SALL2 TMEM132B AP1S3 ARHGEF1 CSK ADGRG1 NDRG2 PEAR1 LHX2 SMPD4 DBP SOWAHD H4C1 ARSA H2BC5 LRRC4B ANGPTL6 TRAPPC9 LHX6 NCOA7 ALKBH2
ISL2 BAIAP2L1 MAST1 STC2 OBSCN RCN2 RER1 SLC39A13 CEACAM21 DRC10 SPATA13 TRIM21 ARHGAP5 ERBIN ALDOA DCUN1D4 CCDC85C LCNL1 TBC1D1 H2BC4 SFMBT1 R3HDM4 CORO1A AKT1S1 GRIK5
ZNF217 ATP4A C6orf120 PBX2 PDE8A CDYL INTS3 RALA TKT RHOF RHOC GRAMD1A FOS STX16 H2AC12 SLC16A3 SNCA ECD BPTF CA11 ADAMTSL5 LZTS3 NFIC MYO18A LLGL2
LINGO1 P2RY6 WDR27 PABIR3 MEF2C EML2 CCDC136 UBE2L5 DOK4 EPB41L1 ATXN10 H1-10 PCGF3 RARA PCNX1 FKBP4 SHOX2 MAP3K11 LARP1B IREB2 ABCA3 C11orf68 CRYAB SLC29A4 DLGAP4
NCLN KSR1 PDE2A MIA3 GABBR1 BRIP1 NUP155 ATXN1 BAIAP2 SRRM2 PRR5 CAMK2N1 H2BC17 DTX1 DBN1 LYPD5 ZNF71 IGF2BP3 SYNJ2 TRGV3 EGFL7 RPH3A HAUS7 MRPL55 PNPLA6
HDAC11 SPATA2 PAXX FBRS ACVR1 DNAI4 TREX2 SETD1B TIAL1 FIBCD1 APBB2 ZSCAN5A PHF23 H1-2 SCMH1 SNUPN IQANK1 CPT1C LCN8 VGLL4 WHRN WWC3 HOMER1 RCAN3 UBE2M
BRD2 ATP8B3 H2BC11 CDK13 DEPDC5 MSMP RAB11FIP2 KMT2B MEX3C STX16-NPEPL1 FRY CHCHD6 MAP3K8 CPAP FAM53A MRC2 SUCLG2 HEXIM1 EBI3 SLC12A4 COASY PLIN5 MAD2L1BP SMG1 ZC3H4
ZDHHC24 GET4 RPS18 SACK1D ADAMTS3 FOXP4 PABIR2 DLG4 IL21R DEDD BRD7 PLK5 H2AZ1 COL6A1 ZFAND3 METAP1 ZNF467 SAMD4A RSRC1 IQUB SEPTIN8 POGK GGT1 GLIPR1L2 QKI
ARRDC2 RB1 FGFR4 LARP1 TSPAN32 RAPGEFL1 NFIX SCYL1 GREB1 DNM1 TMEM63B CAPN12 SON BRD3OS FGGY AHDC1 NAE1 HDDC2 ZNF574 PPP1R14C ADCY4 TNRC18 SLC38A5 SRC ETV3
PHYHIP SAFB TBC1D9 KRT10 PRSS8 CDK5RAP2 H3-3A EREG GNL3L NHLRC4 TFDP1 PHF21A ALMS1 APOBEC3G H1-4 ZMYND11 MAN1A2 ARID1B SLC38A10 IRF2 GFI1B H2BC12 BCL3 GTPBP2 PLEKHA4
TRGV5 KANTR FOXS1 ADCK5 DRAP1 PTPN4 H3C1 CHST12 IFI30 NR2F2 VSTM2L HSD17B14 SLC27A1 DUSP16 AKNA HIVEP2 ACTN2 RGS9 AUTS2 P4HB TLE2 ABCB9 MICAL3 IGLV6-57 TYROBP
ITGB7 PDXK EXPH5 TMEM119 SPRY3 PRSS33 ACSF3 SAXO5 TNFRSF1B TTC39C ZNF148 H1-0 PPP1R18 ZFHX2 CACNB3 RASAL1 RTN4R CDK18 PPDPF GAD1 TTYH3 TUBA1C EFHB SFXN2 SEPTIN9
POMGNT1 SCN1B USP25 KDM2B KPNB1 LRRC37B CAPS2 FBXL19 DNMT3B MAML3 SLC22A23 MEIS2 MTFMT SPACA6 CDHR3 CCND2 IQSEC2 SLC2A1 GKAP1 NR4A2 TMEM91 TSC22D4 ARHGAP6 CD99L2 NCK2
GMFG VILL APRT MARK4 H2BC13 H1-5 PIGQ DOCK7 NCOA2 SHISA5 MAGEA8 GART SAE1 GDF11 SPINT1 GLI3 ETS2 FAM120B NSG2 H2AC11 PIP4P2 SLC25A6 FCHO1 HDGF H2AC7
KLHL22 COTL1 TRGV2 RGS10 SLC25A42 RNPEP NIPAL2 DRAM1 ACTN3 PALS2 MAN1C1 UPP2 NRSN2 SYNCRIP TMEM164 TRIM41 AHNAK THSD4 POU3F2 SP3 MBD1 H1-3 SEMA4B TFE3 INTS1
PXK ATXN7L1 NEXMIF
